GO term: high-density lipoprotein particle remodeling
Species: Xenopus tropicalis
Database: Gene Ontology annotations
Description: The acquisition, loss or modification of a protein or lipid within a high-density lipoprotein particle, including the hydrolysis of triglyceride by hepatic lipase, with the subsequent loss of free fatty acid, and the transfer of cholesterol esters from LDL to a triglyceride-rich lipoprotein particle by cholesteryl ester transfer protein (CETP), with the simultaneous transfer of triglyceride to LDL.
Identifier: GO:0034375
Synonyms: HDL remodeling; HDL remodelling; high-density lipoprotein particle remodelling
Parent terms: is a plasma lipoprotein particle remodeling
Aspect: biological process
Evidence codes: IBA biological aspect of ancestor; IEA electronic annotation

Genes annotated directly (1):
- cetp (cholesteryl ester transfer protein): acts upstream of or within, IEA | involved in, IBA

Genes annotated directly: involved in, IBA (15):
- lpl (lipoprotein lipase)
- lipg (lipase, endothelial)
- LOC100486161 (pancreatic triacylglycerol lipase)
- pnliprp1 (pancreatic lipase-related protein 1)
- pnliprp2 (pancreatic lipase-related protein 2)
- LOC100488279 (pancreatic triacylglycerol lipase)
- pltp (phospholipid transfer protein)
- LOC100486017 (pancreatic triacylglycerol lipase)
- LOC394967 (pancreatic lipase)
- LOC100489174 (pancreatic lipase-related protein 2)
- LOC100487482 (pancreatic triacylglycerol lipase)
- pnliprp3 (pancreatic lipase-related protein 3)
- lipc (lipase C, hepatic type)
- pnlip (pancreatic lipase)
- apom (apolipoprotein M)
